Gene list: renal function
Species: Homo sapiens
Database: Enrichr library Enrichr Users Contributed Lists 2020
Set type: gene lists contributed by users
Resource: https://maayanlab.cloud/Enrichr

Genes (351):
ABI3BP, ACTN1, ADAMTS2, ADCY7, AIF1, ALDH18A1, ALDH1A2, ALOX5AP, ANKRD1, ANKRD6, ANTXR1, ANXA1, ANXA2, ANXA2P2, ANXA3, AP1S2, APOE, ARHGAP30, ARHGDIB, ARL4C, ARMCX2, ATF3, ATP13A2, ATP6V1C1, AXL,
B2M, BASP1, BGN, BICD2, BIRC3, BIRC5, BNIP2, C1QA, C1QB, C1QC, C1R, C1S, C3, C3AR1, CALD1, CAMK1, CAMK1D, CCDC80, CCL2, CCL8, CCNB2, CCND2, CCR2, CD14, CD44,
CD48, CD52, CD53, CD68, CD74, CD83, CD86, CDH11, CFH, CFI, CFP, CH25H, CLCA1, CLCA2, CLEC7A, CLU, CMTM3, CNN2, CNP, COL18A1, COL1A1, COL1A2, COL3A1, COL5A1, COL5A2,
COL6A1, COL6A2, CORO1A, CORO1B, COTL1, CP, CPXM1, CR1, CR1L, CREM, CRIP1, CSF1, CSF2RA, CSNK1E, CSTB, CTSB, CTSC, CTSE, CTSK, CTSS, CX3CL1, CXCL1, CXCL16, CXCL2, CXCL3,
CXCR4, CYBB, CYGB, CYP1B1, DCN, DDR2, DKK3, DOCK10, DOCK11, DPT, DPYSL3, DYNLL1, EFEMP2, EFHD2, EGR2, EMILIN1, EMP3, EPSTI1, EVI2A, EVL, F2R, FABP4, FBLIM1, FBLN1, FBN1,
FCER1G, FGB, FGG, FGL2, FLI1, FLNA, FN1, FNBP1, FOSL2, FREM1, FXYD5, GBP1, GBP2, GBP3, GLIPR1, GNG10, GOLM1, GPR65, GRK5, H2AB1, H2AB2, H2AB3, HAVCR1, HCK, HCLS1,
HEXA, HFE, HK2, ICAM1, IFI35, IFIH1, IFITM2, IFITM3, IL33, INCENP, ING5, IRF1, IRF8, ISLR, ITGA1, ITGA9, ITGAL, ITGAX, ITGB2, ITM2C, KCNK6, KCTD10, KLF6, LAPTM5, LBH,
LBP, LCK, LCN2, LCP1, LGALS1, LGALS3, LGALS3BP, LGALS7, LGALS7B, LILRA1, LILRA2, LILRA3, LILRA4, LILRA6, LILRB1, LILRB2, LILRB5, LIX1L, LOX, LOXL1, LPXN, LSP1, LY86, LYN, LYZ,
MAPRE1, MARCKS, MARCKSL1, MGP, MKI67, MMP12, MMP14, MMP2, MNDA, MORF4L2, MPEG1, MRC1, MS4A7, MTHFD2, MTPN, MVP, NCF1, NCF1B, NCF1C, NCF2, NCF4, NCKAP1L, NFKB1, NFKBIA, NFKBIE,
NID1, NPC2, OLFM1, OLFML3, OSMR, P2RY10, P2RY6, PCDHGA1, PDGFB, PDGFRA, PDLIM1, PIK3AP1, PITPNA, PLA2G12B, PLAC8, PLD4, PLEK, PLEKHO1, PLOD3, PLTP, PLXND1, PMP22, POSTN, PRELP, PROS1,
PRRX1, PSMB10, PSMB8, PSME2, PTGER4, PTGFRN, PTPRC, PTPRE, PYCARD, PYHIN1, RAB31, RAB3D, RAB8B, RAC1, RAC2, RASSF4, RASSF5, RBPJ, RCAN1, RCN1, RCN3, RELB, RGS10, RGS19, RHOB,
RPS2, RRAD, RRAGD, RRAS, RUNX3, S100A11, S100A4, S100A6, SAMHD1, SCPEP1, SELPLG, SERPINA10, SERPINB9, SERPING1, SERTAD4, SGCE, SH3BGRL, SH3KBP1, SH3PXD2B, SKAP2, SLA, SLAMF9, SLC11A1, SLC12A4, SLC20A1,
SLC25A24, SMOC2, SNX10, SOCS3, SPARC, SPON1, SPSB1, SRGN, ST8SIA4, STAT3, STC1, STEAP4, STK17B, SURF4, SVEP1, SYTL2, TAGLN, TAGLN2, TGFBI, THBD, TIMP1, TIMP2, TLR2, TM6SF1, TMEM45A,
TMEM98, TMSB10, TMSB4X, TNFAIP3, TNFRSF1B, TNFSF13B, TOP2A, TOR3A, TPM4, TPTEP2-CSNK1E, TRIM35, TUBA1A, TUBB2B, TYROBP, UBD, UBE2Q1, UBE2Z, VCAM1, VIM, VPS36, WAS, WIPF1, YWHAH, ZFP36L2, ZMYND15,
ZYX
